Phenotype: vestibular ganglion degeneration
Species: Mus musculus
Database: Mouse Genome Informatics, Mammalian Phenotype annotations of single-gene genotypes
Description: loss of the group of bipolar sensory nerve cell bodies concerned with equilibration that form a swelling on the vestibular part of the eighth cranial nerve in the fundus of the internal acoustic meatus
Identifier: MP:0004298
Synonyms: degeneration of ganglion vestibulare; degeneration of Scarpa ganglion
Parent terms: is a abnormal vestibular ganglion morphology

Genes whose perturbation gives this phenotype (4):
- Bdnf (brain derived neurotrophic factor): Bdnf<tm1Gdy>/Bdnf<tm1Gdy> PMID:8674435; Bdnf<tm1(Ntf3)Pern>/Bdnf<tm1(Ntf3)Pern> PMID:12620975; Bdnf<tm1Gdy>/Bdnf<+> PMID:8674435
- Kcnj10 (potassium inwardly-rectifying channel, subfamily J, member 10): Kcnj10<tm1Lst>/Kcnj10<tm1Lst> PMID:12618319
- Myo6 (myosin VI): Myo6<sv>/Myo6<sv> PMID:5980120
- Pou4f3 (POU domain, class 4, transcription factor 3): Pou4f3<tm1Rsd>/Pou4f3<tm1Rsd> PMID:8637595; Pou4f3<tm1Xia>/Pou4f3<tm1Xia> PMID:12585968
